Organism: Mus musculus (genes given as human orthologs)
Source: Harmonizome dataset MPO Gene-Phenotype Associations
Set type: phenotype
Association: gene-phenotype associations from phenotyping studies of knockout mice
Measurement: association by various assays depending on phenotype

Genes (451):
GRAP2 TLX1 TAP1 THBS1 FARSA MAN2A1 TPP2 RNF168 RORC DEF6 SAMSN1 GNAI2 MCPH1 NOD2 KIT CD247 HAX1 SH3BP2 GNRH1 IKZF1 TNF NFKB2 GAPT CORO1A CCR4
AR LAT2 TGFBI CISH MTUS1 CXCR2 ACSL3 SUZ12 STAT1 MYSM1 URI1 ZBTB7B CARD11 NCOA3 SLC35C1 P2RX5 PRKCD TNFRSF21 SIRT2 CYLD CD36 PTPN13 CTSV IL5 CDKN1A
NR1D2 ARL4D BIRC3 CCNB2 HLA-A PPIA INPP5D SSBP2 PDLIM7 CSF1 MIR181D OTUD7B LIMK2 CD5 E2F4 DLL1 CPAP CD69 TNFRSF11B PLAU TCF3 USP42 ASXL1 PTPN6 SLC39A3
BCL3 CRTAM ZAP70 CDKN2B GALNT1 CDK6 TNFAIP3 DGKA TMEM127 SLCO1A2 IRF8 ADGRB1 NFIL3 RHOH NPY1R MADCAM1 IL13RA1 DCK ACKR4 LTB PAWR NEDD9 ARHGEF1 GPR15 POLB
LILRB4 BAX PRKCH FASLG IL27RA DDX27 DUSP10 BTK PDCD1LG2 FFAR2 BST1 RUVBL2 ANPEP NFKBIA DIAPH1 ZC3H12D IL17A SOCS1 TIMD4 TBATA IL18 CCND3 ZC3H12A SPHK1 ADRM1
RAG2 IGKC NRAS CD8A ARID4A LGALS9B CEBPE C1orf198 SEPTIN8 TBK1 ELF4 RAG1 HLA-DQA1 S1PR2 FOXN1 TNFRSF25 CD4 SYK EIF2B5 FES NEDD4 SGMS1 CCL13 TNFRSF10A PRKDC
FOXP2 FOS ZEB1 IL20RB LGMN TNFSF13 SMC3 CTSE CD79B PTPRJ DUSP4 FBN1 FOXP3 ETS1 ID3 PTPRC APOE ITGAD CXCR4 PCSK1 IDE TOM1L2 LCP2 PTPN11 CDKN2C
SH2B3 LAG3 RGS3 LYN SETD5 TYROBP PTPN2 HAVCR1 ITGAM ENTPD7 CR2 IL2RA LAIR1 IL15RA MUC2 ANK1 CDKN2A TWSG1 SETD1A VTCN1 PKN1 TGFB1 REG3G BACH2 VAV1
KRAS TLR7 JAK2 CCR5 IL10 SIGLEC10 TNFSF12 PEX3 CDKN1B BCL11B MMP19 WDTC1 ITPKB ACE FSHR TNFRSF8 DNMT3B MED18 BCL11A XPA ITGB2 SACK1G TCF7 IFI44 SPHK2
PTCRA ATM PAX5 RGS1 GRAP HMGN5 FCMR RPA1 KLF13 ESR1 UNC13D BCL2L11 NFKBIB MYO1G MIR150 BCL2 IRF2 PIK3CD CXCR5 TET2 TRIB2 TLR8 WAS AKAP9 TIPE2
CLEC4G CCR2 BHLHE40 CADM1 TNFRSF13B FLI1 BMF CYBC1 ITGAL IL2RB AVPR1A AKAP13 PARP14 SYTL1 MIER1 PLA2G2D ARID5B HP1BP3 FAS ITK EPAS1 NDFIP1 ADCYAP1 NCR1 DLK1
MAP4K5 IKZF3 NLRP6 SMS IL17RA AICDA TNIP1 PNP HSD17B11 ABL1 IL25 LRMDA PKNOX1 B2M PI16 SPNS2 CD22 IL17F CIITA ESR2 BLNK BCL10 CHRNA7 SIAE RASGRP1
DGKZ S1PR1 IGLC1 LTBR CCR6 MPZL2 TRAF1 LCN2 IGHM BCLAF1 WDR37 CHST1 SGPL1 ARID5A HELLS CHRNA9 LNX1 ZNF318 SH2D1A PTPN22 CCR7 FCGR2B MAPK14 LAT TP53BP1
E2F1 CBFB B3GNT6 PTTG1 PPP5C SPP1 RGS13 ZP1 MS4A1 CDH17 MARK2 EPS15 XRCC5 CD79A SIGLEC1 NCKAP1L MTOR SCARF1 PAX1 RHBDF2 IL6ST GADD45A KCNJ12 TLR2 VPREB1
PAG1 MTSS1 CCR9 IER3 TCF4 CTLA4 SPI1 ITFG2 CD48 COL10A1 KLHL6 TNFSF15 PPM1D MMP9 NFATC2 UBE2B PIK3C2A CD3E CD274 SETDB1 EPM2A CD7 MYC EGR1 STK4
NOS2 NLRP3 MAML1 PRPSAP2 CDS2 BBC3 ABCG1 TANK FBXO7 IFNG BANK1 PRF1 B4GALT1 RIGI FOXO3 E2F2 IRF4 JAK1 SIT1 MPG XRCC6 TIMMDC1 LECT2 RASSF5 ZBTB1
ICOS ZNF205 TCF12 UNC93B1 RUNX1 PLCG2 PITX3 STK17B XPNPEP1 IL9R IL2 TBX21 BMAL1 TXNIP RRAS PEDS1 SELPLG IL7R TNFSF13B CHD2 VCAM1 JAK3 THEMIS HLA-DQB1 CD40LG
CHD7 TRAF3IP2 RNASE10 TMEM98 HLA-DOA PRMT3 LILRB3 CDK5RAP2 LTA PDCD1 SEMA4D SH2B2 GALR2 ICAM1 TESPA1 RC3H1 IRF1 CD74 CD72 AIRE NFATC1 ZNF175 RHBDD3 CD19 MIR155
SPTA1

Gene set: increased lymphocyte cell number
greater than normal number of the cells involved in adaptive immune reactions of the body in most inflammatory and autoimmune diseases, including B cells, T cells and natural killer cells (Mammalian Phenotype Ontology, MP_0005013)
Link: http://www.informatics.jax.org/searches/Phat.cgi?id=MP:0005013
